GO term: negative regulation of mRNA splicing, via spliceosome
Species: Saccharomyces cerevisiae S288C
Database: Gene Ontology annotations
Description: Any process that stops, prevents or reduces the rate or extent of mRNA splicing via a spliceosomal mechanism.
Identifier: GO:0048025
Synonyms: down regulation of nuclear mRNA splicing, via spliceosome; down-regulation of nuclear mRNA splicing, via spliceosome; downregulation of nuclear mRNA splicing, via spliceosome; negative regulation of nuclear mRNA splicing, via spliceosome
Parent terms: is a negative regulation of RNA splicing; is a regulation of mRNA splicing, via spliceosome; is a negative regulation of mRNA processing
Regulates: negatively regulates mRNA splicing, via spliceosome
Child terms with annotated genes: negative regulation of mRNA cis splicing, via spliceosome (1)
Aspect: biological process
Evidence codes: IMP mutant phenotype

Genes annotated directly (1):
- RPL30 (60S ribosomal protein eL30 RPL30): involved in, IMP PMID:18570876; IMP PMID:9121443

Further genes annotated to more specific terms (1):
- PRP22 (DEAH-box ATP-dependent RNA helicase PRP22)
